Ncf2
Mus musculus, miEAA, miRTarBase mature

microRNAs (5):
mmu-miR-709, mmu-miR-298-5p, mmu-miR-1199-5p, mmu-miR-137-3p, mmu-miR-1264-3p
